Organism: Homo sapiens
Source: Enrichr library DepMap CRISPR GeneDependency CellLines 2023
Set type: genes whose CRISPR knockout reduces the fitness of a cancer cell line
Resource: https://depmap.org/

Genes (250):
CDK5RAP3, PSMG1, IQCE, SLC30A7, DLST, VCL, EPOP, LCMT1, TIGD3, PDCL, ZNHIT1, SHLD2, GPR87, H3-5, KMT5B, PCNX3, SOX10, AVIL, KRTAP10-1, STAMBP, ALG10, SSBP3, KRT33A, H3-4, AGAP3,
BORCS8, DPY30, PTK2, TRAPPC2L, DSTN, CUL2, DTNBP1, TOR2A, AMBRA1, TFG, H1-2, KLHL11, CIT, SLC25A45, CDC42EP2, CTDSP2, CCDC12, FOXM1, KRTAP5-1, MAPK1, THOC6, LSM14A, BCL10, CFAP144, SMIM7,
MARCHF9, PRDX1, MATCAP2, LRP5, PSMF1, PPP6C, IKBKG, LAMTOR4, PRSS23, ZC3H3, SSX5, PPP6R3, IER3IP1, MVB12A, TAF1D, CHST12, ARMC6, CAPN1, MDM2, NFE2L3, RGPD4, DPPA5, ZNF593, C3orf38, LTBP3,
AOC3, SLC4A7, JARID2, ITGAV, CARD10, CACNB3, PRAMEF18, CAB39, OST4, KHDC1L, TMEM167A, PNKP, RNF40, THRAP3, TRIP13, PAQR4, RPRD1B, BRAT1, PLEKHM1, TTYH3, H2AC25, GJA3, INTS15, VPS16, PDGFRA,
GPI, ATXN7L3B, FZD4, EDF1, TLN1, ARF1, GOLGA6L6, TPRKB, SNX8, LRRC37B, MT2A, SINHCAF, UBB, CWC25, SOX9, AGAP2, YPEL1, ARF6, SCG5, DDA1, GMNN, NIPBL, FAM89B, C19orf25, ZNF217,
SPAG5, CYP27B1, CFDP1, KRT31, FCHO1, METTL1, TUBG2, ZRANB2, SEPSECS, SLC35E3, POLR1D, TIPARP, MSL1, ZEB2, RELA, SLC2A1, ABHD15, TSPAN31, KRTAP4-8, PFN2, AMZ1, RNF13, SIPA1, ATP23, EEF1AKMT3,
BET1, LMNA, KCNK7, JUNB, MRM2, APEX2, GOLGA8R, CDC25A, EHBP1L1, POC1A, TADA2A, UBR5, LFNG, TROAP, CPM, UBAP2L, MED24, TMSB10, CPAMD8, INHBE, KRTAP5-3, UBA5, FOSL1, HEXIM1, TACC3,
PARP1, ZNRD2, PNISR, UFC1, NDE1, SERP1, TSFM, TM4SF4, ARID4B, LENG1, UBE2S, SEC62, GAL, ELFN1, RANBP1, UBE2V1, H3C11, EMC8, FERMT2, HMGN1, DPY19L2, KMT2D, RNF31, MAP3K11, CCDC93,
OR1E2, MAP3K7, FUBP1, EPN3, MED7, KRT19, POLR3D, GP1BB, SCYL1, WWTR1, MYEOV, NUP58, RSPH9, TESMIN, SCNM1, NME2, ERICH6, NABP2, WAC, SLC29A2, TSPYL5, GOLGA8N, S100A11, BMPR1A, EEFSEC,
KRTAP17-1, LGALS9B, VEZF1, NAA35, MBTD1, ISYNA1, UFM1, OTUB1, PSTK, KHDC1, TRAPPC13, ITGB3, GGNBP2, NKAPD1, ARHGAP11A, TSC22D2, SEC23A, KIF14, MEF2B, RBM18, SEPHS2, ELAVL1, EEPD1, CTDNEP1, BICD1

Gene list: M140325
